Transcription factor: NAIF1 (nuclear apoptosis inducing factor 1)
Species: Homo sapiens
Database: ChEA3 tissue library, fibroblast
Content: genes co-expressed with the factor in samples of this tissue

Co-expressed genes (300):
SPIB, TMEM213, RP11-566K19.12, HCAR1, AP006285.1, AP006285.2, CIITA, SIRPB2, PRSS27, PDCD6IPP2, CATSPERG, ODAPH, AC016582.2, RDH13, SHE, MTND4P30, SCARF1, RABL2B, ELOCP33, ACBD7, AC110926.4, LASP1NB, TSEN54, ZNF8, TMPRSS3,
HOGA1, BCLAF3, SLC27A5, MPV17L, AACS, LAT2, DDX51, AC009967.3, MSH5, FBXL18, CCDC198, AIPL1, HDAC6, RASGRP3, E2F3P2, RP11-483G21.3, NMUR1, SCIMP, ACP7, AC092933.4, AC005176.2, TMPRSS4, SVOP, NDUFA7, KRTAP9-6,
DAND5, SAG, FITM2, ZNF347, PABIR3, TRIM56, HAP1, SLC25A16, CACNG8, NUGGC, C2orf15, CHCHD5, RPL21P126, ZNF431, MS4A7, CYP1A2, C5AR2, SPN, DCDC1, RPAIN, HAVCR2, NWD1, YPEL1, ZNF430, MUC21,
STAP2, TEX11, GCNA, ASB11, SLC13A1, CHST9, SPATA31A7, CLDN16, ZNF556, RCSD1, RP11-270M14.1, AK7, ART3, ADAM1B, KCNJ11, BCL2L14, AP000347.2, RP11-804M7.1, KCNA7, ALDH16A1, DGKA, INKA2, RP11-753C18.8, PDILT, RBM20,
SLC24A4, LCTL, ZNF611, AC016712.1, CDH7, RPL29P25, BPIFB1, XPNPEP3, PKD1L2, RETREG2, TTC22, ADGRF1, H2AZP3, ZNF383, FRMPD1, CTXND1, GRAMD4P3, CCDC62, LAT, MAU2, ZNF660, AQP6, RP11-488C13.1, PIGR, TDRD12,
SULT2A1, INAVA, HMGB1P39, TMC4, FUT2, DACT3, GAL3ST1, CMB9-22P13.1, ZNF844, AC025335.1, OTOA, GINS4, ZNF843, ZNF785, CBX4, RP11-586D19.1, LRRC36, CIBAR1P2, RP11-77H9.1, PLA2G2C, KLHL35, CYP4F3, UGT1A1, USP9YP3, RP4-701O16.5,
QPCTL, ANKS3, CREG2, EI24, CH507-9B2.9, RP11-6J24.3, AL354828.2, IZUMO2, DYDC1, AC073065.3, LY6G5B, MTCO1P24, RP11-169L17.3, NKAP, MYO18A, AC009302.2, SCN1A, FLJ42102, ZNF674, NCKAP5, TLCD3B, LAIR1, RP1-296G17.3, Z97634.3, ZNF969P,
CA1, AGMAT, ADIPOQ, FAM197Y8, RPL21P106, KARS1P3, MLXIPL, WFDC8, KIAA2012, DAPK2, CD96, C2orf81, SLC52A1, ZNF726, CDK19, MRPL49P1, IAPP, LRRD1, RP11-44D5.1, SLC13A4, HAMP, CTD-2542C24.2, SLC4A8, PSPN, RPLP0P2,
KHDC1, CHAF1B, FRG2, KCNG4, RP11-390M11.1, SLC60A1, AL353898.1, MPIG6B, CYP8B1, EMC3-AS1, R3HDM2P2, CDC20B, RPL26P37, TCF23, ZNF382, GABRA1, RP11-124D2.7, RP11-568K15.1, SLC15A1, IHO1, SLC35E3, PSD4, SOX7, RPL32P3, HSFY2,
GNL2, SLC16A10, EGFL8, ZNF283, ACOXL, KLHL6, PLA2G2D, KDM2B, SLC28A2, ZNF500, RP11-691N7.6, PLEKHD1, RP11-176H8.3, KCNE3, RP11-417L14.1, PLEKHM1P1, C12orf43, RP11-198M15.1, RP11-333E13.4, PLPP2, BDH1, RP11-382D8.5, AP1S3, LY9, EFCAB11,
TMEM266, SIX3, RP13-198D9.4, LTB4R2, ZNF70, METTL2B, PTPN3, TRMT9B, DNAAF1, PLIN5, GLB1L3, RP11-455G16.1, RP11-252A24.2, TCAM1P, CCL16, ASPA, CYTH4, IMP4, ZNF713, CLEC6A, VPS33B, PCF11, LNX2, PANO1, RP11-191L9.5,
TNRC18P3, MRPS17P1, INGX, MEFV, SPATA31D1, ABCG5, AP005901.1, OR4G11P, SLC22A7, BRI3BP, SLC35G5, LRRC25, TRIM16L, AC008694.3, CYP1D1P, PLEKHG7, ENPP7, AGBL1, ZC3H12D, YWHAQP5, TGM6, KCNJ16, EFCAB12, TAF8, AL354828.1
